Organism: Mus musculus
Source: miEAA, NPInter mature

microRNAs (1):
mmu-miR-1192

microRNA set: NONMMUG040165
